Organism: Danio rerio
Source: FishEnrichr library GO Molecular Function 2018
Set type: genes annotated to a Gene Ontology molecular function

Genes (13):
aanat1, aanat2, dbt, esco2, gnpnat1, naa50, pafah1b2, pafah1b3, sat1a.1, sat1b, sat2a.2, sat2b, si:dkey-19b23

Set: acetyltransferase activity (GO:0016407)
